# lipopolysaccharide binding

Organism: Macaca mulatta
Source: Gene Ontology annotations
Aspect: molecular function
Evidence codes: IBA biological aspect of ancestor; IEA electronic annotation; ISS sequence or structural similarity

Binding to a lipopolysaccharide.

Genes annotated directly (2):
- DEFB118 (defensin beta 118): enables, IEA; ISS
- LBP (lipopolysaccharide binding protein): enables, IEA; IBA

Genes annotated directly: enables, IBA (4):
- A0A1D5Q8F9
- BPI (bactericidal permeability increasing protein)
- CAMP (cathelicidin antimicrobial peptide)
- ZRANB2 (zinc finger RANBP2-type containing 2)

Genes annotated directly: enables, IEA (20):
ADGRB1, CASP4, CD6, DEFB114, DROSHA, F2, H2BC11, LTF, LY96, NINJ1, NLRP6, NR4A1, PSMA1, PSMB4, PTAFR, RNASE7, SCARB1, SELP, TLR2, TREM2

Genes annotated directly: enables, IBA; IEA (5):
- CD14 (CD14 molecule)
- BPIFA2 (BPI fold containing family A member 2)
- DEFB136 (defensin beta 136)
- TLR4 (toll like receptor 4)
- TRIL (TLR4 interactor with leucine rich repeats)

Identifier: GO:0001530
Synonyms: LPS binding
Parent terms: is a lipid binding; is a carbohydrate derivative binding
